Disease: sciatic neuropathy
Species: Mus musculus
Database: Alliance of Genome Resources disease annotations
Description: Disease or damage involving the SCIATIC NERVE, which divides into the PERONEAL NERVE and TIBIAL NERVE (see also PERONEAL NEUROPATHIES and TIBIAL NEUROPATHY). Clinical manifestations may include SCIATICA or pain localized to the hip, PARESIS or PARALYSIS of posterior thigh muscles and muscles innervated by the peroneal and tibial nerves, and sensory loss involving the lateral and posterior thigh, posterior and lateral leg, and sole of the foot. The sciatic nerve may be affected by trauma; ISCHEMIA; COLLAGEN DISEASES; and other conditions. (From Adams et al., Principles of Neurology, 6th ed, p1363)
Identifier: DOID:11446
Synonyms: Sciatic Nerve Disease; sciatic nerve diseases; Sciatic Nerve Injuries; Sciatic Nerve Injury; Sciatic Nerve Neuralgia-Neuritis; Sciatic Nerve Palsies
Parent terms: is a lesion of sciatic nerve
Evidence codes: IEA electronic annotation

Associated genes (124):
- Mtor (mechanistic target of rapamycin kinase): implicated via orthology, IEA based on Mtor (Rno)
- Scn10a (sodium channel, voltage-gated, type X, alpha): implicated via orthology, IEA based on Scn10a (Rno)
- Mmp9 (matrix metallopeptidase 9): marker via orthology, IEA based on Mmp9 (Rno)
- Mc4r (melanocortin 4 receptor): marker via orthology, IEA based on Mc4r (Rno)
- Serpine1 (serine (or cysteine) peptidase inhibitor, clade E, member 1): implicated via orthology, IEA based on Serpine1 (Rno)
- Cers2 (ceramide synthase 2): marker via orthology, IEA based on Cers2 (Rno)
- Plau (plasminogen activator, urokinase): marker via orthology, IEA based on Plau (Rno)
- Grin2b (glutamate receptor, ionotropic, NMDA2B (epsilon 2)): marker via orthology, IEA based on Grin2b (Rno)
- Cx3cr1 (C-X3-C motif chemokine receptor 1): marker via orthology, IEA based on Cx3cr1 (Rno)
- Il6ra (interleukin 6 receptor, alpha): marker via orthology, IEA based on Il6r (Rno)
- Amigo3 (adhesion molecule with Ig like domain 3): marker via orthology, IEA based on Amigo3 (Rno)
- Apoa1 (apolipoprotein A-I): marker via orthology, IEA based on Apoa1 (Rno)
- Cyp17a1 (cytochrome P450, family 17, subfamily a, polypeptide 1): marker via orthology, IEA based on Cyp17a1 (Rno)
- Jam3 (junction adhesion molecule 3): marker via orthology, IEA based on Jam3 (Rno)
- Cacna1d (calcium channel, voltage-dependent, L type, alpha 1D subunit): marker via orthology, IEA based on Cacna1d (Rno)
- Grin1 (glutamate receptor, ionotropic, NMDA1 (zeta 1)): marker via orthology, IEA based on Grin1 (Rno)
- Rangap1 (RAN GTPase activating protein 1): marker via orthology, IEA based on Rangap1 (Rno)
- Gfra1 (glial cell line derived neurotrophic factor family receptor alpha 1): marker via orthology, IEA based on Gfra1 (Rno)
- Timp3 (tissue inhibitor of metalloproteinase 3): marker via orthology, IEA based on Timp3 (Rno)
- Il1b (interleukin 1 beta): marker via orthology, IEA based on Il1b (Rno)
- Ccl2 (C-C motif chemokine ligand 2): marker via orthology, IEA based on Ccl2 (Rno)
- Serpinf1 (serine (or cysteine) peptidase inhibitor, clade F, member 1): implicated via orthology, IEA based on SERPINF1 (Hsa)
- Hgf (hepatocyte growth factor): implicated via orthology, IEA based on HGF (Hsa)
- Gdnf (glial cell line derived neurotrophic factor): marker via orthology, IEA based on Gdnf (Rno)
- Kcnc4 (potassium voltage gated channel, Shaw-related subfamily, member 4): marker via orthology, IEA based on Kcnc4 (Rno)
- Cacna1h (calcium channel, voltage-dependent, T type, alpha 1H subunit): marker via orthology, IEA based on Cacna1h (Rno)
- Lrp1 (low density lipoprotein receptor-related protein 1): marker via orthology, IEA based on Lrp1 (Rno) | implicated via orthology, IEA based on LRP1 (Hsa)
- Jak1 (Janus kinase 1): marker via orthology, IEA based on Jak1 (Rno)
- Capn1 (calpain 1): marker via orthology, IEA based on Capn1 (Rno)
- Crcp (calcitonin gene-related peptide-receptor component protein): marker via orthology, IEA based on Crcp (Rno)
- Fto (FTO alpha-ketoglutarate dependent dioxygenase): implicated via orthology, IEA based on Fto (Rno)
- Sod1 (superoxide dismutase 1, soluble): implicated via orthology, IEA based on Sod1 (Rno); IEA based on SOD1 (Hsa)
- Rchy1 (ring finger and CHY zinc finger domain containing 1): marker via orthology, IEA based on Rchy1 (Rno)
- Oprl1 (opioid receptor-like 1): marker via orthology, IEA based on Oprl1 (Rno)
- Elavl4 (ELAV like RNA binding protein 4): marker via orthology, IEA based on Elavl4 (Rno)
- Tlr4 (toll-like receptor 4): implicated via orthology, IEA based on Tlr4 (Rno)
- Nlgn3 (neuroligin 3): marker via orthology, IEA based on Nlgn3 (Rno)
- Nefl (neurofilament, light polypeptide): marker via orthology, IEA based on Nefl (Rno)
- Cav1 (caveolin 1, caveolae protein): marker via orthology, IEA based on Cav1 (Rno)
- Reg3b (regenerating islet-derived 3 beta): marker via orthology, IEA based on Reg3b (Rno)
- Nfkbia (nuclear factor of kappa light polypeptide gene enhancer in B cells inhibitor, alpha): implicated via orthology, IEA based on Nfkbia (Rno)
- Hrh3 (histamine receptor H3): implicated via orthology, IEA based on Hrh3 (Rno)
- Slc17a7 (solute carrier family 17 (sodium-dependent inorganic phosphate cotransporter), member 7): marker via orthology, IEA based on Slc17a7 (Rno)
- Capn2 (calpain 2): marker via orthology, IEA based on Capn2 (Rno)
- Ccl5 (C-C motif chemokine ligand 5): marker via orthology, IEA based on Ccl5 (Rno)
- Bdkrb2 (bradykinin receptor, beta 2): marker via orthology, IEA based on Bdkrb2 (Rno)
- Bloc1s2 (biogenesis of lysosomal organelles complex-1, subunit 2): implicated via orthology, IEA based on Bloc1s2 (Rno)
- Mag (myelin-associated glycoprotein): implicated via orthology, IEA based on Mag (Rno)
- Gsk3b (glycogen synthase kinase 3 beta): implicated via orthology, IEA based on Gsk3b (Rno)
- Casp3 (caspase 3): marker via orthology, IEA based on Casp3 (Rno)
- Nmnat1 (nicotinamide nucleotide adenylyltransferase 1): marker via orthology, IEA based on Nmnat1 (Rno)
- Fgfr1 (fibroblast growth factor receptor 1): marker via orthology, IEA based on Fgfr1 (Rno)
- Nefh (neurofilament, heavy polypeptide): marker via orthology, IEA based on Nefh (Rno)
- Dbn1 (drebrin 1): marker via orthology, IEA based on Dbn1 (Rno)
- Ptn (pleiotrophin): marker via orthology, IEA based on Ptn (Rno)
- Ppargc1a (peroxisome proliferative activated receptor, gamma, coactivator 1 alpha): implicated via orthology, IEA based on Ppargc1a (Rno)
- Pcsk5 (proprotein convertase subtilisin/kexin type 5): marker via orthology, IEA based on Pcsk5 (Rno)
- Rgma (repulsive guidance molecule family member A): marker via orthology, IEA based on Rgma (Rno)
- Nf1 (neurofibromin 1): marker via orthology, IEA based on Nf1 (Rno)
- Casp8 (caspase 8): marker via orthology, IEA based on Casp8 (Rno)
- Icam1 (intercellular adhesion molecule 1): marker via orthology, IEA based on Icam1 (Rno)
- Hmgb1 (high mobility group box 1): implicated via orthology, IEA based on Hmgb1 (Rno)
- Gfra3 (glial cell line derived neurotrophic factor family receptor alpha 3): marker via orthology, IEA based on Gfra3 (Rno)
- C3 (complement component 3): marker via orthology, IEA based on C3 (Rno)
- Casp7 (caspase 7): marker via orthology, IEA based on Casp7 (Rno)
- Abcc9 (ATP-binding cassette, sub-family C member 9): marker via orthology, IEA based on Abcc9 (Rno)
- Crh (corticotropin releasing hormone): marker via orthology, IEA based on Crh (Rno)
- Il1rn (interleukin 1 receptor antagonist): implicated via orthology, IEA based on IL1RN (Hsa)
- Fubp1 (far upstream element (FUSE) binding protein 1): marker via orthology, IEA based on Fubp1 (Rno)
- Map2 (microtubule-associated protein 2): marker via orthology, IEA based on Map2 (Rno)
- Trpv1 (transient receptor potential cation channel, subfamily V, member 1): implicated via orthology, IEA based on Trpv1 (Rno)
- Nlgn2 (neuroligin 2): marker via orthology, IEA based on Nlgn2 (Rno)
- Gpx3 (glutathione peroxidase 3): marker via orthology, IEA based on Gpx3 (Rno)
- Slc17a8 (solute carrier family 17 (sodium-dependent inorganic phosphate cotransporter), member 8): marker via orthology, IEA based on Slc17a8 (Rno)
- Plat (plasminogen activator, tissue): marker via orthology, IEA based on Plat (Rno)
- Nrg1 (neuregulin 1): implicated via orthology, IEA based on Nrg1 (Rno)
- Mpz (myelin protein zero): marker via orthology, IEA based on Mpz (Rno)
- Gch1 (GTP cyclohydrolase 1): marker via orthology, IEA based on Gch1 (Rno)
- Rpsa (ribosomal protein SA): marker via orthology, IEA based on Rpsa (Rno)
- Cat (catalase): marker via orthology, IEA based on Cat (Rno)
- Il6 (interleukin 6): marker via orthology, IEA based on Il6 (Rno)
- Ptafr (platelet-activating factor receptor): marker via orthology, IEA based on Ptafr (Rno)
- Oprm1 (opioid receptor, mu 1): marker via orthology, IEA based on Oprm1 (Rno)
- Kcnj8 (potassium inwardly-rectifying channel, subfamily J, member 8): marker via orthology, IEA based on Kcnj8 (Rno)
- Pmp22 (peripheral myelin protein 22): marker via orthology, IEA based on Pmp22 (Rno)
- Agt (angiotensinogen): implicated via orthology, IEA based on Agt (Rno)
- Cdkn1b (cyclin dependent kinase inhibitor 1B): marker via orthology, IEA based on Cdkn1b (Rno)
- Hmox1 (heme oxygenase 1): implicated via orthology, IEA based on Hmox1 (Rno)
- Lamp2 (lysosomal-associated membrane protein 2): marker via orthology, IEA based on Lamp2 (Rno)
- Il10 (interleukin 10): implicated via orthology, IEA based on Il10 (Rno)
- Hsd3b1 (hydroxy-delta-5-steroid dehydrogenase, 3 beta- and steroid delta-isomerase 1): marker via orthology, IEA based on Hsd3b1 (Rno)
- Nefm (neurofilament, medium polypeptide): marker via orthology, IEA based on Nefm (Rno)
- Gc (vitamin D binding protein): marker via orthology, IEA based on GC (Hsa)
- Nos1ap (nitric oxide synthase 1 (neuronal) adaptor protein): marker via orthology, IEA based on Nos1ap (Rno)
- Cyp11a1 (cytochrome P450, family 11, subfamily a, polypeptide 1): marker via orthology, IEA based on Cyp11a1 (Rno)
- Fas (Fas cell surface death receptor): marker via orthology, IEA based on Fas (Rno)
- Pdgfra (platelet derived growth factor receptor, alpha polypeptide): marker via orthology, IEA based on Pdgfra (Rno)
- Cnr2 (cannabinoid receptor 2): implicated via orthology, IEA based on Cnr2 (Rno)
- Ngfr (nerve growth factor receptor (TNFR superfamily, member 16)): marker via orthology, IEA based on Ngfr (Rno)
- Jun (Jun proto-oncogene, AP-1 transcription factor subunit): marker via orthology, IEA based on Jun (Rno)
- Kcnj11 (potassium inwardly rectifying channel, subfamily J, member 11): marker via orthology, IEA based on Kcnj11 (Rno)
- Ranbp1 (RAN binding protein 1): marker via orthology, IEA based on Ranbp1 (Rno)
- Tslp (thymic stromal lymphopoietin): marker via orthology, IEA based on Tslp (Rno)
- Pdgfrb (platelet derived growth factor receptor, beta polypeptide): marker via orthology, IEA based on Pdgfrb (Rno)
- Bdkrb1 (bradykinin receptor, beta 1): implicated via orthology, IEA based on Bdkrb1 (Rno)
- Apoe (apolipoprotein E): marker via orthology, IEA based on Apoe (Rno)
- Sigmar1 (sigma non-opioid intracellular receptor 1): marker via orthology, IEA based on Sigmar1 (Rno)
- Casp12 (caspase 12): implicated via orthology, IEA based on Casp12 (Rno)
- Kars1 (lysyl-tRNA synthetase 1): marker via orthology, IEA based on Kars1 (Rno)
- Creb1 (cAMP responsive element binding protein 1): marker via orthology, IEA based on Creb1 (Rno)
- Qars1 (glutaminyl-tRNA synthetase 1): marker via orthology, IEA based on Qars1 (Rno)
- Crlf2 (cytokine receptor-like factor 2): marker via orthology, IEA based on Crlf2 (Rno)
- Nts (neurotensin): marker via orthology, IEA based on Nts (Rno)
- Tnfrsf1b (tumor necrosis factor receptor superfamily, member 1b): marker via orthology, IEA based on Tnfrsf1b (Rno)
- Myh4 (myosin, heavy polypeptide 4, skeletal muscle): marker via orthology, IEA based on Myh4 (Rno)
- Snw1 (SNW domain containing 1): implicated via orthology, IEA based on Snw1 (Rno)
- Cacna1i (calcium channel, voltage-dependent, alpha 1I subunit): marker via orthology, IEA based on Cacna1i (Rno)
- Tnfrsf1a (tumor necrosis factor receptor superfamily, member 1a): marker via orthology, IEA based on Tnfrsf1a (Rno)
- Akap12 (A kinase anchor protein 12): marker via orthology, IEA based on Akap12 (Rno)
- Pcna (proliferating cell nuclear antigen): marker via orthology, IEA based on Pcna (Rno)
- Ran (RAN, member RAS oncogene family): implicated via orthology, IEA based on Ran (Rno)
- Abcc8 (ATP-binding cassette, sub-family C member 8): marker via orthology, IEA based on Abcc8 (Rno)
- Bdnf (brain derived neurotrophic factor): marker via orthology, IEA based on Bdnf (Rno)
- Tnf (tumor necrosis factor): marker via orthology, IEA based on Tnf (Rno)
